Organism: Caenorhabditis elegans
Source: Alliance of Genome Resources curated wild-type expression

Genes expressed here (3):
- elt-6 (Transcription factor elt-6): (Nematoda Life Stage, in situ reporter) PMID:11532911
- egl-18 (Putative transcription factor egl-18): (Nematoda Life Stage, in situ reporter) PMID:11532911
- ten-1 (EGF-like domain-containing protein;Teneurin-1;Tox-GHH domain-containing protein): (Nematoda Life Stage, in situ reporter) PMID:15936327

Structure: ABprpaappp
embryonic cell
Identifier: WBbt:0006280
Parent terms: is a embryonic cell
